4,5,6,7-tetrabromobenzotriazole
Homo sapiens, DSigDB

Evidence: ChEMBL activity

Targets (5):
- ATAD5 (ATPase family AAA domain containing 5): Potency 25918.5 nM
- CYP3A4 (cytochrome P450 family 3 subfamily A member 4): Potency 2511.9 nM; Potency 3162.3 nM
- KAT2A (lysine acetyltransferase 2A): Potency 28183.8 nM
- NFE2L2 (NFE2 like bZIP transcription factor 2): Potency 18356.4 nM
- NFKB1 (nuclear factor kappa B subunit 1): Potency 5011.9 nM
